GO term: keratin filament binding
Species: Homo sapiens
Database: Gene Ontology annotations
Description: Binding to a keratin filament, an intermediate filament composed of acidic and basic keratins (types I and II), typically expressed in epithelial cells.
Identifier: GO:1990254
Parent terms: is a intermediate filament binding
Aspect: molecular function
Evidence codes: IBA biological aspect of ancestor; IDA direct assay; IPI physical interaction

Genes annotated directly (6):
- EPPK1 (epiplakin 1): enables, IBA
- KRT14 (keratin 14): enables, IPI with KRT74 PMID:20346438
- KRT74 (keratin 74): enables, IPI with KRT14 PMID:20346438
- SACK1H (scaffolding CK1 anchoring protein H): enables, IDA PMID:23902688; IBA
- SIRT1 (sirtuin 1): enables, IPI with KRT79 PMID:23382074
- VIM (vimentin): enables, IPI with KRT8 PMID:15846844
